Organism: Homo sapiens
Source: Rat Genome Database disease ontology annotations
Evidence codes: EXP inferred from experiment; IAGP association of genotype and phenotype

Genes annotated directly (1):
- RAB39B (RAB39B, member RAS oncogene family): EXP from CTD; IAGP from OMIM; IAGP from ClinVar PMID:25741868; 1 more

Disease: Waisman syndrome
A syndrome characterized by delayed psychomotor development, impaired intellectual development, and early-onset Parkinson disease that has material basis in hemizygous or homozygous mutation in the RAB39B gene on chromosome Xq28.
Identifier: DOID:0111781
Synonyms: basal ganglia disorder with mental retardation; Basal Ganglion Disorder With Mental Retardation; BGMR; early-onset parkinsonism-intellectual disability syndrome; early onset parkinsonism with mental retardation; Laxova Brown Hogan syndrome
Parent terms: is a early-onset Parkinson's disease; is a X-linked recessive disease; is a intellectual disability; is a syndrome; is a basal ganglia disease
